Organism: Mus musculus
Source: Enrichr library miRTarBase 2017
Set type: experimentally supported targets of a microRNA
Resource: http://mirtarbase.mbc.nctu.edu.tw/

Genes (14):
Tbc1d8b, Bace2, Map4, HLA-A, Lig4, Aim2, Grk4, Nkain3, Rint1, Rad51d, Maoa, Bace1, Dcc, Dhx8

Gene list: mmu-miR-328-3p
